Set: abnormal lens epithelium morphology
Species: Mus musculus (genes given as human orthologs)
Database: Harmonizome dataset MPO Gene-Phenotype Associations
Description: any structural anomaly in the one or more of the layers of epithelial cells in the lens (Mammalian Phenotype Ontology, MP_0003237)
Link: http://www.informatics.jax.org/searches/Phat.cgi?id=MP:0003237
Set type: phenotype
Association: gene-phenotype associations from phenotyping studies of knockout mice
Measurement: association by various assays depending on phenotype

Genes (17):
PXDN, CRYGC, GLRX, CASP3, MED1, HSF4, CRYAB, LMX1B, COL4A2, CDKN1C, FOXE3, DLG1, FGF10, PAX6, SPARC, MIP, PYGO2
